Disease: Hydronephrosis
Species: Homo sapiens
Database: DisGeNET, all sources
UMLS: C0020295
Class: Disease or Syndrome

Score 0.3 or more (5):
EGR1 IDH2 PTGER1 PTGS2 PTGES

Score 0.1 to 0.3 (186):
IL1B, TBXAS1, GLI3, SIX1, TFAP2A, WNT5A, ACTB, ACTG1, ACTG2, APC, ARL3, RERE, ATP7A, ATRX, BRAF, MYRF, CDC42, CDKN1C, CENPF, CHN1, CHRM3, CLCNKB, CPT2, CTLA4, CTNNB1,
DHCR7, DVL1, DVL3, ERBB3, EYA1, FANCB, GPC4, FGFR1, FGFR2, FOXF1, FLI1, FLNA, GABRD, GATA3, GATA6, GPC3, GNB1, GRIA3, HLA-DPA1, HLA-DPB1, HOXD13, IARS1, ITGA6, ITGB4, KCNMA1,
KRAS, LIG4, NBN, NFIA, ROR2, PEX1, PEX6, PEX10, PEX12, PEX13, PEX14, PLD1, PLEC, POLE, PPP3CA, MAP2K1, MAP2K2, MASP1, PRTN3, PEX19, PEX2, PEX5, RAD51C, RAP1A, RAP1B,
DPF2, SHH, SKI, SMARCA4, SMARCB1, SMARCC2, SMARCE1, SOX4, SOX9, SOX11, SPG7, MAP3K7, TBX1, TBX15, KDM6A, WFS1, XDH, ZIC3, KAT6A, KMT2D, MKKS, NRIP1, USP9X, RBM10, NAA10,
ARID1A, TRRAP, LTBP4, OFD1, PEX3, KCNAB2, TP63, PEX11B, PIGQ, TBX18, COG1, RECQL4, PEX16, PIGL, SEMA3E, ZEB2, KIAA0753, LRIG2, WASHC5, ARNT2, CRTAP, EBP, SPINK5, B4GAT1, POLR3A,
RAB3GAP1, RAB18, SPART, KAT6B, PIGN, RAB3GAP2, SETBP1, PTPN22, PGAP2, CCDC22, GEMIN4, NSDHL, MBTPS2, RAB23, MAGEL2, BNC2, BCOR, NSUN2, NCAPG2, DYNC2I1, CHD7, PIGV, PEX26, PACS1, FMN2,
SALL4, TBC1D24, ARID1B, WDR35, IFT80, HPSE2, PIEZO2, PRDM16, STRA6, SOX17, NXN, PORCN, DYNC2H1, EHMT1, PIGO, PIGY, SHANK3, DYNC2I2, COG7, PGAP3, CHST14, C12orf57, TBC1D20, B3GLCT, CCBE1,
SIX5, ASXL1, ARID2, UBR1, TAPT1, HYLS1, KANSL1, PIGW, MYMK, RNU4ATAC, KCNMA1-AS1

Score below 0.1, mostly text-mined (62):
AMBP, LCN2, TBX18, HAVCR1, VUR, ALB, AHR, BMP4, CISH, EGF, KCNJ1, CCL2, TGFB1, VNN1, AQP1, AQP2, ABCC6, ATP5F1B, CASP3, CD68, CRP, CST3, CTSS, CYP1A1, ACE,
DLG1, EPHA4, EPHA7, ETFB, FBN1, FOLH1, GATA2, GSS, MECP2, MTR, MYH10, NAGLU, SERPINE2, PLG, PTCH1, SCN7A, SCT, SLC12A3, TNF, TXN, UPK1B, VEGFA, VWF, SOCS1, SOCS3,
GDF15, SEMA3A, OGA, RASSF1, ZCCHC14, NBAS, HCN3, CLMP, G6PC3, OSR1, NPS, C16orf95
